Organism: Homo sapiens
Source: Harmonizome dataset GeneRIF Biological Term Annotations
Set type: biological term
Association: gene-biological term associations from literature-supported statements describing functions of genes
Measurement: association by literature curation

Genes (20):
HIF1A, BGLAP, TNF, BMP2, TERT, IGF1, SP7, CAMK2A, MEF2C, MMP10, MMP13, COL1A1, MIR31, SP1, RUNX2, NOTCH1, NELL1, AKT1, VWC2L, NFIL3

Gene set: osterix
